Organism: Mus musculus
Source: Gene Ontology annotations
Aspect: cellular component
Evidence codes: IEA electronic annotation; ISO sequence orthology; ISS sequence or structural similarity

Genes annotated directly (1):
- Ap4b1 (adaptor-related protein complex AP-4, beta 1): located in, ISS; IEA; ISO

GO term: cytoplasmic side of trans-Golgi network transport vesicle membrane
The leaflet of the trans-Golgi network transport vesicle membrane that faces the cytoplasm, including any protein embedded in, attached to, or peripherally associated with it.
Identifier: GO:0098541
Synonyms: external side of trans-Golgi network transport vesicle membrane
Parent terms: is a cytoplasmic side of transport vesicle membrane; part of trans-Golgi network transport vesicle membrane
